oligopeptide binding
Homo sapiens, Harmonizome dataset GO Molecular Function Annotations

Interacting selectively and non-covalently with an oligopeptide. (Gene Ontology, GO_1900750)

Link: http://amigo.geneontology.org/amigo/term/GO:1900750
Set type: molecular function
Association: gene-molecular function associations from curated gene annotations
Measurement: association by literature curation

Genes (11):
GPX1, GPX4, GSS, GSTM1, GSTM2, GSTM3, GSTM4, LANCL1, MGST1, PTGES, PTGES2
